# CD8+ T cell, Skin, Head And Neck Squamous Cell Carcinoma

Organism: Homo sapiens
Source: CellMarker 2.0
Tissue: Skin
Condition: Head And Neck Squamous Cell Carcinoma

Marker genes (2):
- CD8A (CD8 subunit alpha): reported as CD8; experiment (PMID 35418195)
- CD3: experiment (PMID 35418195)

Cell Ontology: CL:0000625
Papers: PD-L1 and ICOSL discriminate human Secretory and Helper dendritic cells in cancer, allergy and autoimmunity. Nature communications 2022 (PMID 35418195)
